# MP:0003984 embryonic growth retardation

Organism: Mus musculus
Source: Enrichr library MGI Mammalian Phenotype 2017
Set type: genes associated with a phenotype

Genes (435):
a, Abca1, Abi1, Acaca, Actb, Acvrl1, Adar, Aff4, Ago2, Akap13, AKAP17BP, Alas1, Alpi, Alx3, Amot, Anapc4, Ankrd17, Apex1, Aplp2, Por, Arid3b, Arnt, Asf1a, Atad3a, Atp2c1,
Aurka, Axin1, Bcar1, Bicral, Bmp4, Bmp8b, Bmpr2, Bptf, Braf, Brca1, Brca2, Brd1, Brd2, Brd4, Brk1, Btaf1, Bub1b, C1galt1c1, C1qbp, Ccm2, Ccnc, Cdc25a, Cdca5, Cdh2, Cdh5,
Cdkn1c, Cenpa, Cflar, Chd1, Chm, Commd1, Cops3, Cops5, Cops8, Coq6, Coq7, Cox7c, Cr1l, Crebbp, Csk, Csnk2b, Ctnnb1, Dad1, Daxx, Dcps, Ddx11, Ddx3x, Derl1, Dhx30, Diaph3,
Dlc1, Dll4, Dnm1l, Dnmt3b, Dot1l, Dph1, Dpy30, Dyrk1a, E2f4, Efnb2, Ehmt1, Eif3m, Eif4g2, Elavl1, Elf5, Eloa, Elp1, Elp3, Emg1, Eng, Enpp2, Ep300, Ephb4, Ercc1, Erg,
Ern1, Esrrb, Etv2, Etv6, Ezh2, F2r, F3, Fadd, Fanca, Fbxl12, Fbxl5, Fbxw7, Fbxw8, Fdft1, Fen1, Fgf16, Fgf3, Fgfr1, Fgfr2, Fhod3, Flrt3, Flt4, Fn1, Folr1, Foxh1,
Foxo1, Frs2, Fzr1, G3bp1, Gadd45gip1, Gata4, Gata6, Gclc, Gjb2, Gjc1, Gldc, Gli3, Glmn, Cycs, Gna13, Gnl3, Gnpnat1, Grb10, Grhl2, Grk2, Gtf2i, Gtf2ird1, H3f3b, Hadha, Hand1,
Hand2, Has2, Hba, Hdac1, Hhex, Hic2, Hif1a, Hira, Hk2, HLA-DOA, Hnf1b, Hnf4a, Hnrnpu, Hsd17b12, Hsd17b2, Hspd1, Htr2b, Hus1, Huwe1, Ift46, Ift57, Ift88, Igf2, Ilk, Rif1,
Ipmk, Isca1, Itga5, Itgav, Itgb1, Itpk1, Jag1, Jun, Jup, Kat2a, Kat7, Kctd10, Kdm2a, Kdm6a, Kdm8, Klf2, Klf8, Kmt2b, Kras, Krit1, L3mbtl2, Lama1, Lats2, Dld, Letm1,
Lgr4, Lias, Lig1, Lig3, Lonp1, Lrp1, Lrpprc, Bap1, Map4k4, Mapk1, Mapk14, Mapk7, Mb, Mcm4, Mdfi, Mdm2, Med1, Med23, Med31, Mef2c, Men1, Mesp1, Mfn1, Mib1, Mlst8,
Mgat1, Mpi, Mrps25, Msx2, Mterf3, Mtf1, Mthfd1, Mthfd1l, Mtor, Mttp, Mycn, Myh9, Myl2, Myl7, Myocd, Naca, Ncoa6, Ncstn, Ndufs7, Nfe2l1, Nkx2-5, Nme6, Noa1, Myc, Arc, Notch1,
Notch2, Nr4a3, Nr6a1, Nsdhl, Numb, Nup133, Opa1, Otx2, Ovol2, P4ha1, Pak2, Pak4, Pard3, Parva, Paxip1, Pcsk5, Pdcd2, Pdgfra, Pdha1, Pdpk1, Peg10, Pelo, Pepd, Pex5, Pibf1,
Piezo1, Pik3c3, Pik3ca, Pkd1l1, Pknox1, Plcg1, Plk2, Plod3, Plpp3, Pmm2, Pnn, Pnpla6, Pofut1, Poglut1, Polb, Polg, Ppard, Pparg, Prdm1, Prkar1a, Prkci, Procr, Psmd4, Ptbp1, Pten,
Pth1r, Ptk2, Ptpmt1, Ptpn11, Ptpn12, Ptpn23, Ptpn9, Ptprb, Ptprj, Qki, Rad51d, Rad54l2, Rad9b, Raf1, Rasip1, Rb1, Rbbp6, Rbm12, Rbms1, Rdh10, Rest, Rev3l, Rheb, Rictor, Rnaseh2b,
Rnf7, Rpl29, Rpl38, Rps7, Rtel1, Rybp, Ryr2, Secisbp2, Setd1b, Setd2, Shh, Slc19a1, Rfc1, Slc20a1, Slc25a26, Slc2a1, Slc33a1, Slc39a1, Slc39a2, Slc39a4, Slc7a7, Slc8a1, Slk, Smad2, Smad4, Smad5,
Smc6, Smn1, Smo, Smyd1, Snai1, Sox17, Sox7, Spint1, Sptan1, Srd5a3, Srf, Ss18, Stil, Stk11, Stx18, Stx1a, Sufu, Sumo2, Supt20, Supv3l1, Syna, T, Tacc3, Taf10, Tal1,
Tasor, Tbx20, Tcof1, Tdg, Tek, Tenm4, Tet1, Tfap2c, Tfdp1, Tfpi, Tfrc, Tgfb1, Tgfbr1, Tgfbr2, Tgif1, Tjp1, Tmed2, Tmem100, Tmod1, Tnnt2, Tpt1, Traip, Trim28, Trim33, Trip12,
Tsc1, Tsc2, Ttbk2, Ttn, Ube2c, Ube2l3, Ubp1, Ubr5, Uchl5, Ugdh, Uhrf1, Usp22, Usp8, Vcl, Vhl, Vps26a, Blm, Wasf2, Wasl, Wdr48, Wnk1, Xbp1, Xist, Xrcc2, Ybx1,
Ywhaq, Zbtb17, Zdhhc15, Zfp148, Zfp36l1, Zic3, Sp2, Zwilch
